Organism: Drosophila melanogaster
Source: Alliance of Genome Resources curated wild-type expression

Genes expressed here (1):
- lab (labial): (embryonic stage 15, in situ reporter) PMID:11731458

Structure: embryonic/larval tritocerebral commissure
Commissure connecting left and right halves of the embryonic/larval tritocerebrum.
Identifier: FBbt:00007377
Parent terms: is a brain commissure; part of larval tritocerebrum
